Gene list: 19489030-SuppTable2
Species: Homo sapiens
Database: Harmonizome dataset GeneSigDB Published Gene Signatures
Study: PMID:19489030
Link: http://genesigdb.org/genesigdb/signaturedetail.jsp?signatureId=19489030-SuppTable2
Set type: PubMedID
Association: gene-PubMedID associations by PubMedID of publication reporting gene signature
Measurement: association by data aggregation

Genes (28):
- LUM (lumican)
- TAGLN (transgelin)
- ALDH1A1 (aldehyde dehydrogenase 1 family member A1)
- CYTL1 (cytokine like 1)
- COL14A1 (collagen type XIV alpha 1 chain)
- TNFRSF11B (TNF receptor superfamily member 11b)
- GREM1 (gremlin 1, DAN family BMP antagonist)
- COL15A1 (collagen type XV alpha 1 chain)
- DCN (decorin)
- TMTC1 (transmembrane O-mannosyltransferase targeting cadherins 1)
- CTHRC1 (collagen triple helix repeat containing 1)
- VCAM1 (vascular cell adhesion molecule 1)
- IGFBP5 (insulin like growth factor binding protein 5)
- TFPI (tissue factor pathway inhibitor)
- PDGFRB (platelet derived growth factor receptor beta)
- COL3A1 (collagen type III alpha 1 chain)
- NR2F1 (nuclear receptor subfamily 2 group F member 1)
- CEMIP (cell migration inducing hyaluronidase 1)
- C1S (complement C1s)
- PMP22 (peripheral myelin protein 22)
- RECK (reversion inducing cysteine rich protein with kazal motifs)
- PAPPA (pappalysin 1)
- ASB5 (ankyrin repeat and SOCS box containing 5)
- COL1A2 (collagen type I alpha 2 chain)
- COL6A3 (collagen type VI alpha 3 chain)
- COL1A1 (collagen type I alpha 1 chain)
- EDNRB (endothelin receptor type B)
- ADAMTS5 (ADAM metallopeptidase with thrombospondin type 1 motif 5)
